Organism: Homo sapiens
Source: Probes & Drugs

Targets (12):
- CHRM3 (cholinergic receptor muscarinic 3): partial agonist; biochemical pActivity 5.15; cellular pActivity 5.62
- CHRM2 (cholinergic receptor muscarinic 2): partial agonist; biochemical pActivity 4.47; cellular pActivity 5.19
- BLM (BLM RecQ like helicase): biochemical pActivity 4.6
- CYP1A2 (cytochrome P450 family 1 subfamily A member 2): biochemical pActivity 5.2
- CHRM4 (cholinergic receptor muscarinic 4): partial agonist; biochemical pActivity 6.15; cellular pActivity 5.04
- LMNA (lamin A/C): biochemical pActivity 5.35
- ALDH1A1 (aldehyde dehydrogenase 1 family member A1): biochemical pActivity 4.75
- TSHR (thyroid stimulating hormone receptor): biochemical pActivity 5.5
- CHRM1 (cholinergic receptor muscarinic 1): partial agonist; biochemical pActivity 5.0; cellular pActivity 5.46
- CHRM5 (cholinergic receptor muscarinic 5): partial agonist; biochemical pActivity 4.9; cellular pActivity 5.42
- GPM3: biochemical pActivity 5.19
- NFO: biochemical pActivity 4.95

Compound: McN-A-343
